Disease: adenoid cystic carcinoma
Species: Rattus norvegicus
Database: Rat Genome Database disease ontology annotations
Description: An adenocarcinoma that is characterized by bands or cylinders of hyalinized or mucinous stroma separating or surrounded by nests or cords of small epithelial cells.
Identifier: DOID:0080202
Synonyms: adenocystic carcinoma; adenocystic carcinomas; adenoid cystic carcinomas; cylindroma; cylindromas
Parent terms: is a carcinoma; is a tonsil cancer
Child terms with annotated genes: salivary gland adenoid cystic carcinoma (3)
Evidence codes: ISO sequence orthology

Genes annotated directly (109):
- Aqp1 (aquaporin 1): ISO from CTD PMID:16762588
- Arid1a (AT-rich interaction domain 1A): ISO from CTD PMID:23685749
- Arid2 (AT-rich interaction domain 2): ISO from ClinVar PMID:25741868
- Arid4b (AT-rich interaction domain 4B): ISO from CTD PMID:23685749
- Arid5b (AT-rich interaction domain 5B): ISO from CTD PMID:23685749
- Aspm (assembly factor for spindle microtubules): ISO from CTD PMID:16762588
- Atm (ATM serine/threonine kinase): ISO from CTD PMID:23685749
- Atr (ATR checkpoint kinase): treatment, ISO PMID:32001675
- Atrx (ATRX, chromatin remodeler): ISO from CTD PMID:23685749
- Bap1 (BRCA1 associated deubiquitinase 1): ISO from ClinVar; ISO from ClinVar PMID:21642991
- Bcl11a (BCL11 transcription factor A): ISO from CTD PMID:16762588
- Bcor (BCL6 co-repressor): ISO from ClinVar; ISO from CTD PMID:23685749
- Bcorl1 (BCL6 co-repressor-like 1): ISO from CTD PMID:23685749
- Brca1 (BRCA1, DNA repair associated): ISO from CTD PMID:23685749
- Brd1 (bromodomain containing 1): ISO from CTD PMID:23685749
- Ccnd1 (cyclin D1): ISO from CTD PMID:16762588
- Cdh1 (cadherin 1): ISO from CTD PMID:17520682
- Cmtr2 (cap methyltransferase 2): ISO from CTD PMID:23685749
- Cntn6 (contactin 6): ISO from CTD PMID:23685749
- Crebbp (CREB binding lysine acetyltransferase): ISO from CTD PMID:23685749
- Dapk1 (death associated protein kinase 1): ISO from CTD PMID:16762588
- Dtl (denticleless E3 ubiquitin protein ligase adapter): ISO from CTD PMID:16762588
- Dtx4 (deltex E3 ubiquitin ligase 4): ISO from CTD PMID:23685749
- Efhd1 (EF-hand domain family, member D1): ISO from CTD PMID:16762588
- En1 (engrailed homeobox 1): ISO from CTD PMID:16762588
- Ep300 (EP300 lysine acetyltransferase): ISO from CTD PMID:23685749
- Erbin (erbb2 interacting protein): ISO from CTD PMID:23685749
- Espl1 (extra spindle pole bodies like 1, separase): ISO from CTD PMID:16762588
- Fanca (FA complementation group A): ISO from CTD PMID:16762588
- Fat1 (FAT atypical cadherin 1): ISO from CTD PMID:16762588
- Fbxw7 (F-box and WD repeat domain containing 7): ISO from CTD PMID:23685749
- Fgf16 (fibroblast growth factor 16): ISO from CTD PMID:23685749
- Fgfr2 (fibroblast growth factor receptor 2): ISO from ClinVar PMID:24993163; ISO from CTD PMID:39077220
- Fgfr4 (fibroblast growth factor receptor 4): ISO from CTD PMID:23685749
- Foxo3 (forkhead box O3): ISO from CTD PMID:23685749
- Foxp2 (forkhead box P2): ISO from CTD PMID:23685749
- Gas2 (growth arrest-specific 2): ISO from CTD PMID:16762588
- Gas6 (growth arrest specific 6): ISO from CTD PMID:16762588
- Gins2 (GINS complex subunit 2): ISO from CTD PMID:16762588
- Gucy1a1 (guanylate cyclase 1 soluble subunit alpha 1): ISO from CTD PMID:16762588
- H1f4 (H1.4 linker histone, cluster member): ISO from CTD PMID:23685749
- Homer3 (homer scaffold protein 3): ISO from CTD PMID:16762588
- Hras (HRas proto-oncogene, GTPase): ISO from CTD PMID:23685749
- Idh1 (isocitrate dehydrogenase (NADP(+)) 1): ISO from ClinVar PMID:18772396
- Igfbp2 (insulin-like growth factor binding protein 2): ISO from CTD PMID:16762588
- Il17rd (interleukin 17 receptor D): ISO from CTD PMID:23685749
- Insrr (insulin receptor-related receptor): ISO from CTD PMID:23685749
- Irx4 (iroquois homeobox 4): ISO from CTD PMID:16762588
- Isyna1 (inositol-3-phosphate synthase 1): ISO from CTD PMID:16762588
- Itgb4 (integrin subunit beta 4): ISO from CTD PMID:16762588
- Jag1 (jagged canonical Notch ligand 1): ISO from CTD PMID:16762588
- Jak3 (Janus kinase 3): ISO from ClinVar PMID:14615376
- Jmjd1c (jumonji domain containing 1C): ISO from CTD PMID:23685749
- Kansl1 (KAT8 regulatory NSL complex subunit 1): ISO from CTD PMID:23685749
- Kat6a (lysine acetyltransferase 6A): ISO from CTD PMID:23685749
- Kdm6a (lysine demethylase 6A): ISO from CTD PMID:23685749; ISO PMID:23685749 | exacerbates, ISO PMID:31483290
- Kdm6b (lysine demethylase 6B): ISO from CTD PMID:23685749
- Kmt2c (lysine methyltransferase 2C): ISO from CTD PMID:23685749 | disease progression, ISO PMID:31483290
- Krt15 (keratin 15): ISO from CTD PMID:16762588
- Krt5 (keratin 5): ISO from CTD PMID:16762588
- Magi1 (membrane associated guanylate kinase, WW and PDZ domain containing 1): ISO from CTD PMID:23685749
- Magi2 (membrane associated guanylate kinase, WW and PDZ domain containing 2): ISO from CTD PMID:23685749
- Maml3 (mastermind-like transcriptional coactivator 3): ISO from CTD PMID:23685749
- Map2k2 (mitogen activated protein kinase kinase 2): ISO from CTD PMID:23685749
- Marcks (myristoylated alanine rich protein kinase C substrate): ISO from CTD PMID:16762588
- Mark2 (microtubule affinity regulating kinase 2): ISO from CTD PMID:16762588
- Mecom (MDS1 and EVI1 complex locus): ISO from ClinVar
- Mga (MAX dimerization protein MGA): ISO from CTD PMID:23685749
- Mier2 (MIER family member 2): ISO from CTD PMID:16762588
- Mlc1 (modulator of VRAC current 1): ISO from CTD PMID:16762588
- Morf4l1 (mortality factor 4 like 1): ISO from CTD PMID:23685749
- Myb (MYB proto-oncogene, transcription factor): ISO from CTD PMID:23685749
- Mybl1 (MYB proto-oncogene like 1): ISO from CTD PMID:23685749
- Mycbp (Myc binding protein): ISO from CTD PMID:23685749
- Mycn (MYCN proto-oncogene, bHLH transcription factor): ISO from CTD PMID:23685749
- Neto2 (neuropilin and tolloid like 2): ISO from CTD PMID:16762588
- Nfib (nuclear factor I/B): ISO from CTD PMID:23685749
- Notch1 (notch receptor 1): ISO from ClinVar; ISO from CTD PMID:23685749
- Nsd1 (nuclear receptor binding SET domain protein 1): ISO from CTD PMID:23685749
- Ntrk3 (neurotrophic receptor tyrosine kinase 3): treatment, ISO PMID:23027130
- Pcsk1n (proprotein convertase subtilisin/kexin type 1 inhibitor): ISO from CTD PMID:16762588
- Pdzk1 (PDZ domain containing 1): ISO from CTD PMID:16762588
- Pik3ca (phosphatidylinositol-4,5-bisphosphate 3-kinase, catalytic subunit alpha): ISO from ClinVar PMID:15016963; ISO from CTD PMID:23685749
- Prkdc (protein kinase, DNA-activated, catalytic subunit): ISO from CTD PMID:23685749
- Pten (phosphatase and tensin homolog): ISO from CTD PMID:23685749
- Pygb (glycogen phosphorylase B): ISO from CTD PMID:16762588
- Rbfox2 (RNA binding fox-1 homolog 2): ISO from CTD PMID:16762588
- Serpinf1 (serpin family F member 1): ISO from CTD PMID:16762588
- Setd2 (SET domain containing 2, histone lysine methyltransferase): ISO from CTD PMID:23685749
- Slc24a3 (solute carrier family 24 member 3): ISO from CTD PMID:16762588
- Slc3a2 (solute carrier family 3 member 2): disease progression, ISO PMID:23516127
- Slc7a5 (solute carrier family 7 member 5): disease progression, ISO PMID:23516127
- Smarca2 (SWI/SNF related BAF chromatin remodeling complex subunit ATPase 2): ISO from ClinVar; ISO from CTD PMID:23685749
- Smarcb1 (SWI/SNF related BAF chromatin remodeling complex subunit B1): ISO from ClinVar
- Smarce1 (SWI/SNF related BAF chromatin remodeling complex subunit E1): ISO from CTD PMID:23685749
- Smc1a (structural maintenance of chromosomes 1A): ISO from CTD PMID:23685749
- Son (SON DNA and RNA binding protein): ISO from CTD PMID:16762588
- Sox11 (SRY-box transcription factor 11): ISO from CTD PMID:16762588
- Sox4 (SRY-box transcription factor 4): ISO from CTD PMID:16762588
- Srcap (Snf2-related CREBBP activator protein): ISO from CTD PMID:23685749
- St3gal4 (ST3 beta-galactoside alpha-2,3-sialyltransferase 4): ISO from CTD PMID:16762588
- Stat3 (signal transducer and activator of transcription 3): ISO from ClinVar
- Tlk1 (tousled-like kinase 1): ISO from CTD PMID:23685749
- Top2a (DNA topoisomerase II alpha): ISO from CTD PMID:16762588
- Tp53 (tumor protein p53): ISO from ClinVar PMID:10713666; ISO from CTD PMID:23685749 | disease progression, ISO PMID:16249115
- Uhrf1 (ubiquitin-like with PHD and ring finger domains 1): ISO from CTD PMID:23685749
- Vcan (versican): ISO from CTD PMID:16762588
- Wnt5b (Wnt family member 5B): ISO from CTD PMID:16762588
- Xrn2 (5'-3' exoribonuclease 2): ISO PMID:21692051

Further genes annotated to more specific terms (3):
- Mir155 (microRNA 155)
- Mtus1 (microtubule associated scaffold protein 1)
- Uchl1 (ubiquitin C-terminal hydrolase L1)
